Organism: Homo sapiens
Source: Probes & Drugs

Targets (4):
- MTOR (mechanistic target of rapamycin kinase): biochemical pActivity 8.7
- PIK3C2A (phosphatidylinositol-4-phosphate 3-kinase catalytic subunit type 2 alpha): biochemical pActivity 7.47
- PIK3C2B (phosphatidylinositol-4-phosphate 3-kinase catalytic subunit type 2 beta): biochemical pActivity 7.36
- PIK3CA (phosphatidylinositol-4,5-bisphosphate 3-kinase catalytic subunit alpha): biochemical pActivity 8.15

Compound: PD128732
